# REF2 (RNA-processing protein REF2)

Organism: Saccharomyces cerevisiae
Source: TFLink, small- and large-scale evidence

Targets (409):
ACT1, ADE12, ADE16, ADE5, ADK1, ADO1, AFR1, AFT1, AGE1, AGP1, AGX1, AIM24, AIM29, AIM36, AMD2, ANP1, API2, APS3, ARB1, ARC35, ARG1, ARO3, ARO7, ARO8, ASI1,
ASN1, ASN2, ATG11, ATG23, ATG31, ATG41, ATP1, ATP25, BBP1, BCH2, BCK1, BET3, BMT5, BMT6, BOP3, BRP1, BUD22, BUD31, BUR6, CAF40, CAR1, CBK1, CCS1, CDC42, CDC55,
CGR1, CHS7, CIT1, CLB5, CLB6, CLN2, CLU1, CMP2, COG2, COG8, COQ6, CSI2, CTF19, CTF8, CTK2, CTO1, CTR2, CUE5, CWH43, CYR1, DAD1, DBP6, DCD1, DDR2, DFR1,
DIA2, DIA3, DPH6, DRS1, DSC3, DUF1, DUR1, EGH1, ENT5, ENV9, ERG13, ERG25, ERP2, ERV14, FAR3, FAS1, FBP1, FCF1, FCY1, FDO1, FLO8, FLX1, FMP25, FPR4, FSF1,
FYV12, FYV6, GAL11, GAL80, GCD6, GCN4, GDI1, GDS1, GEP5, GLD1, GLG2, GLN1, GLN4, GLY1, GND2, GPA2, GPM1, GPM2, GRS1, GRX3, HAA1, HHF1, HHT1, HIS4, HIT1,
HKR1, HPT1, HSP26, HTA1, HTA2, HTB1, HTB2, HYM1, HYP2, IES6, ILV3, IMD2, IMD3, INO1, IRC16, ISC10, ISD11, JIP5, KCC4, KEX1, KGD1, KRE33, KRE6, KTI11, LAG2,
LDB16, LNP1, LPD1, LYS4, MAD1, MCM22, MDH2, MDM1, MDM38, MDV1, MET1, MET16, MF(ALPHA)2, MFA2, MIM1, MIP6, MIS1, MLH2, MLH3, MMS21, MNL2, MNT3, MRP13, MRP4, MRPL28,
MRPL3, MRPL49, MRPS12, MSC6, MSH4, MSP1, MSS1, MTC7, MTO1, MUD1, NBL1, NMA1, NNK1, NOC4, NOP12, NOT5, NTG1, NUP120, NUP192, NUT1, NVJ2, OCH1, OLA1, OM14, OPI11,
OXR1, OYE2, PAN1, PBI2, PCK1, PCL1, PCL10, PCL8, PDA1, PDS5, PEX25, PEX27, PFS1, PGM1, PGS1, PHM8, PHO23, PIB1, PMA1, PMD1, PMT7, PNT1, POL5, POP1, PPT1,
PRE6, PRK1, PRM8, PRP6, PSA1, PSF1, PSH1, PSR1, PTP3, PUB1, PUF2, PUF3, RAD18, RBL2, REC8, RGI2, RGT1, RHB1, RKR1, RNH203, RNP1, RNQ1, RPA14, RPA34, RPC10,
RPC17, RPL16B, RPL21A, RPL21B, RPL33A, RPL33B, RPL42B, RPP2A, RPP2B, RPS11B, RPS15, RPS19A, RPS19B, RPS22A, RPS25A, RPS28A, RPS30B, RPS8A, RPT2, RRG1, RRP40, RSC30, RTN1, SBA1, SBH2,
SBP1, SEC7, SEN2, SER1, SER3, SES1, SFC1, SGO1, SGT2, SHU1, SIS2, SKN1, SLA1, SLM5, SLO1, SLU7, SMC2, SMF1, SMK1, SML1, SMX2, SNA2, SNQ2, SNU13, SNX4,
SOP4, SPC2, SPE2, SPO19, SPO24, SPO74, SPO77, SPT7, SRL1, SSF2, SSM4, STE20, STP22, SUA5, SVP26, SWT1, TAL1, TCM62, TEF1, TEN1, TFA2, TGL2, THI20, THI21, TIF4631,
TIM10, TIM13, TIP1, TIP41, TMA10, TOM71, TPS2, TRM13, TRP3, TRS31, TRX1, TSC13, TSR4, TUB3, TY1A-A, TY1A-DR2, TY1A-DR3, TY1A-DR4, TY1A-DR5, TY1A-GR3, TY1A-LR4, TY1A-ML1, TY1A-ML2, TY1A-MR1, TY1A-MR2,
TY1A-NL1, TY1A-OR, TY1A-PL, TY1A-PR3, TY1B-DR3, TY1B-DR4, TY1B-DR5, TY1B-GR3, TY1B-ML1, TY1B-ML2, TY1B-MR1, TY1B-MR2, TY1B-NL1, TY1B-OR, TY1B-PL, TY1B-PR3, TY2A-DR1, TY2A-F, TY2A-OR1, TY2B-DR1, TY2B-F, TY2B-OR1, TY3A-G, TY3B-G, TY4A-H,
TY4A-J, TY4B-H, TYW3, UBA1, UBA2, UBC8, UBP5, UBP9, UBX6, UGA4, URA10, URA4, URA8, URH1, UTP20, UTP22, VHS2, VMA13, VMA3, VMA9, VOA1, VPH2, VPS71, VTC3, YAP3,
YCK1, YCS4, YGK1, YKU70, YLH47, YOP1, YOX1, YRF1-5, YTM1
